Organism: Homo sapiens
Source: Enrichr library PheWeb 2019
Set type: genes mapped to variants associated with a trait
Resource: http://pheweb.sph.umich.edu/

Genes (36):
ANAPC4, CCDC85A, CDH11, CPEB2, EIF5, GMDS, HAS2, HTR1A, IGLL5, ITGB6, LOX, LRATD1, NR2F1, PEX11G, PHEX, PKP1, PPP1R13B, PRKG1, PTPRT, RBMS1, RTN4, SAXO5, SEMA6A, SHISAL2B, SIPA1L1,
SLC39A10, SPOCK3, STAT4, TDRD9, TPM1, TRIM5, UNC80, VRK2, VWC2, ZPBP, ZPLD1

Gene set: Dysmetabolic syndrome X
